Organism: Xenopus tropicalis
Source: Alliance of Genome Resources disease annotations
Evidence codes: IEA electronic annotation

Associated genes (1):
- col12a1 (collagen, type XII, alpha 1): implicated via orthology, IEA based on COL12A1 (Hsa)

Disease: Ullrich congenital muscular dystrophy 2
An Ullrich congenital muscular dystrophy characterized by joint hypermobility, proximal contractures, and muscle weakness precluding ambulation that has material basis in homozygous mutation in the COL12A1 gene on chromosome 6q.
Identifier: DOID:0060948
Synonyms: UCMD2
Parent terms: is a Ullrich congenital muscular dystrophy
